# phosphoinositides and their downstream targets

Organism: Homo sapiens
Source: Harmonizome dataset Biocarta Pathways
Set type: pathway
Association: protein-pathway associations from curated pathways
Measurement: association by literature curation

Genes (21):
- BAD (BCL2 associated agonist of cell death)
- RPS6KB1 (ribosomal protein S6 kinase B1)
- PFKL (phosphofructokinase, liver type)
- PRKCE (protein kinase C epsilon)
- GTF3A (general transcription factor IIIA)
- LYN (LYN proto-oncogene, Src family tyrosine kinase)
- PDPK1 (3-phosphoinositide dependent protein kinase 1)
- TAMALIN (trafficking regulator and scaffold protein tamalin)
- AKT1 (AKT serine/threonine kinase 1)
- PLCG1 (phospholipase C gamma 1)
- ARF1 (ARF GTPase 1)
- RAC1 (Rac family small GTPase 1)
- VAV2 (vav guanine nucleotide exchange factor 2)
- PFKM (phosphofructokinase, muscle)
- PRKCZ (protein kinase C zeta)
- EEA1 (early endosome antigen 1)
- GSK3A (glycogen synthase kinase 3 alpha)
- BTK (Bruton tyrosine kinase)
- PFKP (phosphofructokinase, platelet)
- GSK3B (glycogen synthase kinase 3 beta)
- RAB5A (RAB5A, member RAS oncogene family)
